Organism: Homo sapiens
Source: Enrichr library Jensen TISSUES
Set type: genes or proteins expressed in a tissue or cell type
Resource: http://tissues.jensenlab.org/

Genes (15):
- SPATA4 (spermatogenesis associated 4)
- KASH5 (KASH domain containing 5)
- FANK1 (fibronectin type III and ankyrin repeat domains 1)
- STK31 (serine/threonine kinase 31)
- MACROH2A1 (macroH2A.1 histone)
- PRSS42P (serine protease 42, pseudogene)
- FUT3 (fucosyltransferase 3 (Lewis blood group))
- DNAAF6 (dynein axonemal assembly factor 6)
- TRIM27 (tripartite motif containing 27)
- GGNBP1 (gametogenetin binding protein 1 (pseudogene))
- SYCE3 (synaptonemal complex central element protein 3)
- SMC6 (structural maintenance of chromosomes 6)
- FHIP2A (FHF complex subunit HOOK interacting protein 2A)
- SPACA7 (sperm acrosome associated 7)
- LRWD1 (leucine rich repeats and WD repeat domain containing 1)

Set: Spermatocyte
